Compounds and their targets, Probes & Drugs
Organism: Homo sapiens
Each line gives the genes, then the name.

HIF1A (cellular pActivity 8.17) -> MORACIN O
HIF1A (cellular pActivity 8.58) -> MORACIN P
HIF1A (cellular pActivity 9.0) -> GL-331
HIF1A (inhibitor) -> ENMD-1198
HIF1A (inhibitor; cellular pActivity 4.7) -> PX-478 FREE BASE
HIF1AN (biochemical pActivity 4.08) -> N-(carboxycarbonyl)-D-phenylalanine
HIF1AN (biochemical pActivity 4.18) -> PD059079
HIF1AN (cellular pActivity 5.16) -> PD174439
HIF1AN (cellular pActivity 5.48) -> DYB-03
HINT1 (biochemical pActivity 5.44) -> TpGc
HINT1 (cellular pActivity 6.64) -> PD128015
HINT1 (inhibitor; covalent) -> PD194216
HINT1 (substrate; covalent) -> PD193613
HIPK2 (biochemical pActivity 6.48) -> tBID
HIPK2 (biochemical pActivity 7.13) -> CVM-6-139-1
HIPK2 (biochemical pActivity 7.7); GSK3B (biochemical pActivity 6.0) -> PD081021
HISB (biochemical pActivity 5.04) -> PD218662
HISB (biochemical pActivity 5.05) -> PYR5084
HIV1 ENV (biochemical pActivity 6.21); ENV (biochemical pActivity 5.43; cellular pActivity 4.13) -> NBD-556
HIV1 ENV (biochemical pActivity 6.74; cellular pActivity 7.85); ABCC4 (cellular pActivity 5.12) -> ENFUVIRTIDE
HIV1 ENV (inhibitor; drug target) -> Albuvirtide
HK2 (cellular pActivity 5.84) -> C-02
HKDC1 (biochemical pActivity 4.91) -> AG957
HKDC1 (biochemical pActivity 5.46); HDAC6 (inhibitor; biochemical pActivity 5.89); PAX8 (cellular pActivity 5.35) -> PPM-18
HKDC1 (biochemical pActivity 5.66) -> PD011453
HLA-A (biochemical pActivity 6.67) -> G280-9
HLA-A (biochemical pActivity 7.34) -> OVEMOTIDE
HLA-A (biochemical pActivity 7.44) -> mTRP-2 (180-188)
HLA-A (biochemical pActivity 7.48) -> KIFGSLAFL
HLA-A (biochemical pActivity 7.72) -> DISOMOTIDE
HLA-A (biochemical pActivity 7.89) -> PD240115
HLCS (biochemical pActivity 5.42) -> D-Biotinol
HLCS (biochemical pActivity 5.9); BIRA (biochemical pActivity 6.86) -> BIOTINOL-5-AMP
HLCS (biochemical pActivity 6.85) -> (+)-Deoxybiotin
HMGB1 (biochemical pActivity 5.44) -> HBP08 (trifluoroacetate salt)
HMGB1 (inhibitor; biochemical pActivity 8.83) -> PD209222
HMGCR (biochemical pActivity 4.66) -> Ganoderic acid TR
HMGCR (biochemical pActivity 4.71) -> GLPTGG
HMGCR (biochemical pActivity 4.77) -> GFPTGG
HMGCR (biochemical pActivity 5.08) -> Anhydroepiophiobolin A
